GO term: alpha-tubulin acetylation
Species: Bos taurus
Database: Gene Ontology annotations
Description: The addition of an acetyl group to the lysine 40 residue of alpha-tubulin.
Identifier: GO:0071929
Parent terms: is a internal peptidyl-lysine acetylation
Aspect: biological process
Evidence codes: ISS sequence or structural similarity

Genes annotated directly (1):
- ATAT1 (alpha tubulin acetyltransferase 1): involved in, ISS
